Disease: immunodeficiency 25
Species: Homo sapiens
Database: Alliance of Genome Resources disease annotations
Description: A T cell deficiency characterized by decreased T cell counts, normal B cell counts, and eosinophilia that has material basis in homozygous or compound heterozygous mutation in the CD247 gene on chromosome 1q24.2.
Identifier: DOID:0111942
Synonyms: CD247-related disorder; IMD25; immunodeficiency due to defect in CD3-zeta
Parent terms: is a autosomal recessive disease; is a T cell deficiency
Evidence codes: IAGP association of genotype and phenotype

Associated genes (1):
- CD247 (CD247 molecule): implicated, IAGP
